PMC7904555 F1
Homo sapiens, Enrichr library PFOCR Pathways 2023

Study: PMC7904555
Set type: genes read from a pathway figure of a published paper
Resource: https://pfocr.wikipathways.org/

Genes (11):
TRAF3, IRF3, TIRAP, NLRP3, CCL5, TLR4, TRAF6, LBP, IRF7, MYD88, CD14
